MP_ENLARGED_SPLEEN
Mus musculus, MSigDB 2026.2.Mm, Mammalian Phenotype Ontology

increased spleen size

Exact source: MP:0000691

Members (866):
1700025G04Rik, 1700034E13Rik, Abca1, Abca5, Abcb4, Abcg5, Abcg8, Abhd17c, Abraxas2, Abtb1, Ace2, Ackr4, Acoxl, Acsl5, Adamts1, Adamts2, Add2, Adgrf1, Adh6a, Adrb2, Afdn, Agbl4, Agpat2, Agpat5, Agtr1a,
Ahr, Ahsp, Aif1l, Aim2, Aimp1, Aire, Ajuba, Alox15, Alox5, Ank1, Anxa1, Ap4e1, Apbb1ip, Apc, Apobec1, Apoe, Arf4, Arhgef1, Arid4a, Armh4, Asah1, Asb1, Asb7, Ascc2, Asic3,
Asxl1, Atm, Atp4a, Atp5f1b, Atp5mg, Atp8b1, Azgp1, B3gnt5, B3gnt7, B4galt1, Bax, Bbs12, Bccip, Bcl2, Bcl2l11, Bcl2l12, Bcl3, Bcl6, Bco2, Bhlhe40, Bhmt, Bicdl1, Bicdl2, Bin3, Blnk,
Bmf, Bnip3l, Bok, Bpgm, Brd10, Bscl2, Bsg, Bst2, Btbd16, Btbd18, Btbd7, Btg1, Btnl4, Bub1b, C1qtnf1, C4b, C9orf72, Cabp1, Cacna2d2, Cactin, Calb1, Camk1d, Cand1, Canx, Card11,
Card14, Casp8, Cbfa2t3, Cbl, Ccdc110, Ccdc154, Ccdc198, Ccl17, Ccl25, Ccl28, Ccn3, Ccne1, Ccr2, Ccr3, Ccr7, Cd209c, Cd247, Cd36, Cd38, Cd47, Cd5, Cd72, Cdca7l, Cdk12, Cdkn1a,
Cdkn1b, Cdkn2b, Cdkn2c, Cebpa, Cebpb, Cer1, Ces1c, Cfap161, Cftr, Champ1, Chd2, Chd5, Chic2, Chmp2b, Chordc1, Chst10, Chst2, Chsy1, Ciao2b, Cimap1b, Cish, Clasp1, Clcnkb, Cldn12, Cln8,
Clnk, Cnga3, Cngb3, Cnot6l, Cobll1, Cog5, Col1a2, Col27a1, Col4a5, Col9a3, Coro1a, Cox6b1, Cpox, Creb3l2, Crebbp, Crlf2, Crocc2, Csf1r, Csnk2a2, Cst6, Ctdspl2, Ctla4, Ctsa, Ctsg, Cul5,
Cul9, Cxcr2, Cybb, Cycs, Cyld, Cyp19a1, Cyp21a1, Cyp2c70, Cyp2f2, Dach2, Dbnl, Dcaf5, Dcaf8, Dcc, Dck, Def6, Dennd10, Dhcr7, Dhfr, Dhx40, Diaph1, Dido1, Disp3, Dkc1, Dmd,
Dnase1, Dnase1l3, Dnmbp, Dock2, Drgx, Dtx1, Duox2, Dusp16, Dusp22, Dusp6, E2f2, Ebf2, Ebna1bp2, Egln1, Egr1, Eif2a, Eif2ak1, Eif2d, Enpp1, Epas1, Epb41, Epb42, Epg5, Epgn, Ephb1,
Ephb2, Epo, Eppin, Erap1, Ercc2, Esr2, Esyt2, Etfb, Etv6, Exoc6, Extl3, Eya2, Ezh2, F9, Fa2h, Fads2, Fah, Fam120c, Fam124a, Fam161b, Fam167a, Fam210b, Fam227b, Fam3d, Fam76b,
Fam81a, Fancd2, Fancm, Fas, Fasl, Fat3, Fbn1, Fbrsl1, Fbxo25, Fbxo7, Fbxw16, Fbxw18, Fbxw20, Fcgr2b, Fcrla, Fdx2, Fech, Fen1, Fer, Fgd5, Fgf20, Fgl2, Fhip2b, Fkbp4, Fli1,
Flt3, Flvcr1, Fmo3, Fmo5, Foxo3, Foxp3, Foxred1, Fsd2, Fshr, Ftx, Fzd9, Gadd45b, Gadl1, Gak, Galnt13, Galr1, Gapvd1, Garin1a, Garin2, Gata1, Gba1, Gdf6, Ggct, Gigyf2, Git2,
Gjb4, Gjb6, Glmp, Glrb, Gls2, Gm5148, Gnb4, Gngt2, Gnl2, Gnptab, Golt1b, Got2, Gp2, Gpi1, Gpld1, Gpr132, Gpr146, Gpr83, Gpx7, Grk6, Gsdma3, Gstcd, Gt(ROSA)26Sor, Gulo, H2bc4,
Havcr1, Havcr2, Hcls1, Hcst, Hddc3, Hephl1, Hgsnat, Hhat, Hif1an, Hk1, Hmga1, Hmox1, Hmox2, Hormad2, Hoxc13, Hprt1, Hs3st3b1, Hsd17b3, Hsh2d, Hspbap1, Id3, Ids, Idua, Ifng, Ifnk,
Ighm, Iglon5, Ikbkg, Ikzf1, Ikzf3, Il10, Il10rb, Il17a, Il17rc, Il18bp, Il1r1, Il2, Il2ra, Il2rb, Il2rg, Il6st, Ing1, Ing2, Inpp5d, Ipo7, Iqcm, Irag1, Irf4, Irf8, Itch,
Itfg2, Itga2b, Itgad, Itgal, Itgb2, Itgb3, Jak1, Jak2, Jak3, Junb, Katnal2, Kbtbd11, Kcna10, Kcnh8, Kcnn4, Kdm3a, Kif15, Kif16b, Kiss1r, Kit, Klf1, Klf13, Klf3, Klhl1, Klk8,
Klrg2, Klrk1, Kmt2a, Knop1, Kras, Krt1, Krt34, Krt8, Lag3, Larp1, Lat, Lat2, Lbp, Lbr, Lcmt1, Lcn2, Ldha, Lepr, Lgals9, Lgmn, Lhcgr, Lhx5, Lig1, Lig4, Lipa,
Lmod3, Loricrin, Lrp4, Lrrc17, Lrrc56, Lrrk1, Lrrtm2, Lta, Ltb, Ltbp4, Ltbr, Luc7l, Ly6a, Lyn, Lyz2, Lztr1, Macroh2a2, Maf, Man2a1, Mapkapk3, Mapkbp1, Marchf3, Mark2, Mark4, Marveld2,
Mavs, Mbd2, Mboat2, Mc2r, Mcm2, Mcm4, Mcts1, Mdm2, Mefv, Mertk, Metrn, Mettl23, Mettl25, Mettl4, Mfge8, Mfsd1, Mfsd2b, Mgat2, Mgrn1, Mid2, Mir142hg, Mir144, Mir146, Mir451a, Mlh1,
Mlkl, Mllt10, Mllt6, Mmp13, Mmp15, Mmp2, Mpig6b, Mpl, Mpp1, Mpv17l2, Mri1, Mroh8, Mst1r, Mstn, Mtap, Mtarc1, Mtmr11, Mtss1, Mvk, Mxi1, Myb, Myc, Myct1, Naa10, Nadsyn1,
Nalcn, Napa, Nav1, Naxe, Nbeal2, Ncf1, Nckap1l, Ncoa2, Ncoa3, Ncor2, Ndfip1, Ndrg3, Nelfa, Nemp1, Neu1, Neurl4, Nfatc2, Nfe2, Nfe2l2, Nfil3, Nfkb1, Nfkb2, Nfkbiz, Ngp, Nhlh2,
Nhsl2, Nisch, Nlrc5, Nlrp12, Nlrp1a, Nlrp3, Nlrp9b, Nmnat3, Nnmt, Nol3, Nos3, Notch3, Npc1, Npm1, Npy2r, Nr1h4, Nsmce1, Nt5e, Nub1, Nucb1, Nup155, Nxnl2, Oca2, Ociad1, Odad3,
Olah, Oprl1, Or1e1c, Or9g4, Orai1, P2ry14, Pabir2, Padi4, Panx2, Pappa2, Parp1, Parp2, Parva, Pawr, Pax9, Pcsk1, Pdcd1, Pdcd6ip, Pdgfc, Pdik1l, Pdk2, Pdlim7, Peli1, Pex26, Pfkm,
Pglyrp4, Pgm3, Phactr1, Phf19, Phf20l1, Picalm, Piezo1, Pik3c2a, Pik3cd, Pkhd1, Pklr, Pla2g15, Pla2g5, Plcb1, Plcb2, Plcd1, Plcg2, Pld4, Plek2, Plekha5, Plscr4, Pnpla5, Podxl2, Pole, Pole2,
Pomc, Pomk, Ppbp, Ppia, Ppm1d, Ppp1r15a, Ppp2r5a, Ppp2r5c, Ppp4r3b, Ppp5c, Ppt2, Pramel12, Prdm13, Prdx1, Prdx2, Prep, Prkaa1, Prkaa2, Prkab1, Prkag1, Prkcd, Prkg1, Procr, Proser2, Prr23a4,
Prrg4, Prss33, Prss35, Prss55, Psmb11, Pspc1, Pstpip1, Pstpip2, Ptch2, Pten, Ptgs1, Ptgs2, Ptpn11, Ptpn2, Ptpn22, Ptpn6, Ptprc, Ptprz1, Rab2a, Rabgap1, Rac1, Rad50, Raf1, Ranbp17, Rap1gap,
Rapgef6, Rasa3, Rasgrp1, Rassf5, Raver1, Rbbp4, Rbm10, Rbm38, Rc3h1, Rcbtb2, Rel, Relb, Retreg2, Rffl, Rgl1, Rgs2, Rgs4, Rigi, Rinl, Rit1, Rnaseh2a, Rnaset2b, Rnd2, Rnf115, Rnf128,
Rnf20, Rnf223, Rnf43, Ror1, Rorc, Rpe, Rpl12, Rpusd2, Runx1, Runx2, Ryr1, Ryr2, Sac3d1, Samd9l, Scarb1, Scarf1, Scn8a, Sec24b, Sell, Sema4d, Serpinc1, Sesn1, Sgsh, Sh2b3, Sharpin,
Shld1, Shmt2, Sipa1, Sirpa, Sirt1, Six1, Skil, Slc11a1, Slc11a2, Slc12a5, Slc20a1, Slc22a29, Slc25a23, Slc29a3, Slc2a5, Slc38a7, Slc3a1, Slc48a1, Slc4a1, Slc4a4, Slc51b, Slc7a7, Slc9b1, Slfn14, Smap1,
Smcr8, Smg1, Smg6, Smpd1, Smurf2, Snca, Snord50a, Snord50b, Socs3, Sos1, Spi1, Spic, Spin4, Spred1, Spred2, Spta1, Sptb, Srp14, Srpx, Sstr2, Ssu2, St8sia6, Stag1, Stat5b, Steap3,
Stim1, Sting1, Stk11, Stoml1, Sugp1, Sulf2, Sult1a1, Sun5, Susd6, Sval1, Syngr1, Tagap1, Tagln2, Tal1, Tank, Tbc1d7, Tbk1, Tbrg1, Tbxa2r, Tcaf2, Tceanc2, Tet2, Tgfbi, Thbs2, Tifab,
Timd6, Tincr, Tiparp, Tkfc, Tlr4, Tlr5, Tlr7, Tlr8, Tmc7, Tmcc2, Tmem116, Tmem138, Tmem209, Tmem35a, Tmem45a, Tmem74, Tmprss6, Tnf, Tnfaip3, Tnfaip8l1, Tnfaip8l2, Tnfrsf11a, Tnfrsf11b, Tnfrsf13b, Tnfsf11,
Tnfsf12, Tnip1, Tnr, Tnxb, Tom1l2, Top3b, Tox, Tph2, Tpi1, Tpp2, Tppp3, Traf3ip2, Traf6, Trak1, Trap1, Trappc1, Trappc2l, Trex1, Trim21, Trim37, Trip6, Trp53, Trpc1, Tspan32, Tspan33,
Ttc7, Ttc9, Tyk2, Ube2n, Ubqln4, Ubtf, Ulk1, Unc13d, Unc93b1, Ung, Uros, Usp21, Vamp4, Vcan, Vhl, Vnn3, Vps33a, Vps4a, Vrk3, Was, Wdfy3, Wdr27, Wipf1, Wnt2b, Wwox,
Wwtr1, Xpo5, Zc3h12a, Zc3h8, Zcchc17, Zdhhc13, Zfand2b, Zfand6, Zfat, Zfp14, Zfp236, Zfp354a, Zfp36, Zfp871, Zfpm1, Zkscan7
